# maltose catabolic process

Organism: Mus musculus
Source: Gene Ontology annotations
Aspect: biological process
Evidence codes: IEA electronic annotation; ISO sequence orthology

The chemical reactions and pathways resulting in the breakdown of the disaccharide maltose (4-O-alpha-D-glucopyranosyl-D-glucopyranose).

Genes annotated directly (1):
- Mgam (maltase-glucoamylase): involved in, IEA; ISO

Identifier: GO:0000025
Synonyms: malt sugar catabolic process; malt sugar catabolism; maltose breakdown; maltose degradation
Parent terms: is a maltose metabolic process; is a disaccharide catabolic process
